hereditary nonpolyposis colorectal cancer type 6
Homo sapiens, Rat Genome Database disease ontology annotations

A Lynch syndrome that has material basis in heterozygous mutation in the TGFBR2 gene on chromosome 3p22.

Identifier: DOID:0070273
Synonyms: hereditary nonpolyposis colon cancer type 6; HNPCC6
Parent terms: is a Lynch syndrome
Evidence codes: EXP inferred from experiment; IAGP association of genotype and phenotype

Genes annotated directly (1):
- TGFBR2 (transforming growth factor beta receptor 2): EXP from CTD; IAGP from OMIM; IAGP from ClinVar PMID:12202987; 7 more
